Organism: Homo sapiens
Source: Harmonizome dataset GeneSigDB Published Gene Signatures
Set type: PubMedID
Association: gene-PubMedID associations by PubMedID of publication reporting gene signature
Measurement: association by data aggregation

Genes (11):
- MMP7 (matrix metallopeptidase 7)
- PPARG (peroxisome proliferator activated receptor gamma)
- HGF (hepatocyte growth factor)
- IL7R (interleukin 7 receptor)
- NFATC3 (nuclear factor of activated T cells 3)
- MMP3 (matrix metallopeptidase 3)
- CYP26A1 (cytochrome P450 family 26 subfamily A member 1)
- KDR (kinase insert domain receptor)
- TRH (thyrotropin releasing hormone)
- MAX (MYC associated transcriptional regulator X)
- NOTCH1 (notch receptor 1)

Gene set: 18661203-Table2
Study: PMID:18661203
Link: http://genesigdb.org/genesigdb/signaturedetail.jsp?signatureId=18661203-Table2
